# ZZZ3 (zinc finger ZZ-type containing 3)

Organism: Homo sapiens
Source: ChEA3 tissue library, lung
Content: genes co-expressed with the factor in samples of this tissue

Co-expressed genes (300):
RIF1, ERBIN, RLIM, UBR5, PKN2, U2SURP, SP3, SMARCAD1, HEATR1, ATR, ZMYM1, LTN1, FUBP1, NCBP1, USP24, MGA, ANAPC1, WDR36, AHCTF1, ERCC6L2, ARFGEF1, RANBP2, NUP133, BDP1, CHD8,
XPO4, ZNF286A, CEP97, TBK1, INTS8, DEPDC1, FRYL, FANCM, ZNF510, VCPIP1, CDK6, ASPM, ZBTB33, G3BP1, KIAA0753, NUP205, NAA15, RAB3GAP2, NDC1, ZNF451, ZNF678, PALS1, UBA6, LANCL2, CENPE,
CNOT1, MTX3, ZNF460, RIMBP3C, ZNF644, ALMS1, ZNF518B, NUP155, NRAS, SHOC1, HSPD1P11, UTP20, RFC1, XPO1, KNTC1, ICE1, CEP295, TRIP12, DNAJC13, PRPF40A, KNL1, WDR3, PRR14L, POLR2B, RNF169,
NAA25, LRRC40, SERBP1, TEX10, XRCC5, UHMK1, POMK, TPR, DICER1, MDN1, CEP350, DYNC2H1, GTF3C3, ANLN, NRIP1, ATP6V1C1, MIB1, VMA21, CARNMT1, BRCA2, RPS6KC1, POLA1, VOPP1, SLF2, PDS5A,
WDHD1, SF3B3, EGFR, STIL, MATR3, AZIN1, SCAF8, GEMIN5, TOPBP1, KIF20B, TASOR2, ATP11C, RBM12B, ALS2, RP11-210N13.1, STAG1, ALKBH8, ZNF776, MAP4K3, ITCH, CRYBG3, DHX15, TCERG1, ANKRD17, MTR,
TEX15, KPNA4, SOCS4, MYSM1, PPP2R5E, OPA1, APC, RTTN, SMC4, VIRMA, ZNF280C, BNIP3P42, RABEP1, SASS6, ZBED6, THOC2, ZNF407, SRSF1, PLEKHA8, NSD1, ZFP62, BCLAF1, CLDN20, SLC30A9, TBL1XR1,
ATRX, PLK4, SLC16A1, BIRC6, FBXO28, TTK, RP11-181D18.4, ANKIB1, DIP2B, MKLN1, UBE3A, ZNF112, RBAK, RALGPS2, RBM27, CLOCK, CCT6A, ZSCAN23, NRK, ARFGEF2, ZNF782, PHF3, EPRS1, POLR1B, RP11-575G13.2,
CENPF, ASXL2, MED13, G2E3, NOTCH2, KIF15, SACS, UGGT1, APPBP2, KLHL23, PANK3, DHX9, ZBTB11, ERCC6L, PIP4K2C, WAPL, MSH2, ZNF107, FAF1, ANKRD13C, USP1, TAS2R64P, FOCAD, HLTF, RPRD1A,
TOMM70, WRN, TMPO, RP11-508N12.3, ZNF594, ZNF732, KLHL11, RBM12, TUT4, TASOR, ERCC6, TP53BP1, NUP153, RALGAPB, XPO5, MFAP3, ECPAS, TSR1, SLC4A7, FOXJ3, CDC7, MFN1, CHD7, LMBR1, GMPS,
BTAF1, CENPI, CPSF2, UBE3C, TMED8, INTS7, GSTCD, BRWD1, COG5, FIGNL1, TGS1, ZNF525, AP3B1, GPSM2, NAA30, ETAA1, ZNF680, EIF4A1, PRKCI, POLQ, ZNF730, INTS13, NCKAP1, SLC10A5, MTREX,
DBF4, SMC2, ORC2, SIX4, IARS1, HASPIN, LYPD6, BRWD3, UBR3, SPICE1, EFR3A, MTRNR2L1, SRBD1, SMAD5, USP25, SLC39A10, RRP1B, ZW10, GAS2L3, TRIM37, HELLS, CBX5, SELENOI, DCAF17, AMMECR1,
TRIO, GFM1, LARP4, NUDT21, BRIP1, ZC3H11A, ZMYM4, RYK, RPE65, LIN9, BNIP3P24, CHIC1, ZNF300, CMTR2, BUB1, RP11-758M4.3, STYX, SETX, ZFR, TNPO1, BTBD8, TARS1, PMS2, HS2ST1, CEP128
